Gene set: periventricular stratum of SC
Species: Mus musculus (genes given as human orthologs)
Database: Harmonizome dataset Allen Brain Atlas Adult Mouse Brain Tissue Gene Expression Profiles
Set type: tissue
Association: gene-tissue associations by differential expression of gene across tissues
Measurement: gene expression by in situ hybridization

High expression (256):
SRPK3, TLCD2, SRL, CDKL1, WDR73, CYSLTR2, CDCA5, DZIP3, TIPARP, MARCHF11, MPL, PAWR, GKN2, C8orf76, SPMIP5, SMIM3, UTS2R, VN1R4, NR2F2, UBE2E1, MTHFS, TRAF4, BNC2, PRSS41, CLDN7,
PLSCR5, EDEM3, NEUROD4, AP1S2, EIF4EBP2, SFRP4, PPP3R2, ANGPT4, IFNA4, FAM89A, CIMAP2, VAMP4, GBP5, NPAS1, POFUT1, NR2E1, DDR2, SLX4IP, CALCRL, NBAS, ESRP2, LYPD6B, ADRA2B, GPRASP1, CEP192,
PCDHGA2, PPIL4, IL7R, GPT2, SLFN12L, CACHD1, PCDH18, TRIM21, MRPL3, SEMA4D, WRN, TUBAL3, TMEM170A, OTOS, PKIB, PCDHB16, NETO2, ZSCAN5B, EFHC1, TMEM154, ZNF551, CDH24, PTH, INCA1, ZNF692,
GPR87, TSSK2, NAGLU, TINF2, PLAC8L1, FYTTD1, GPC5, EPHB1, SENP8, KHDRBS2, TMBIM4, CA14, GTPBP4, CTPS1, STX18, NEK3, PIGH, TCERG1, KLHL1, RNASE12, DDX28, SETX, ARID1B, UQCC6, FAAP24,
SLC25A41, CD83, ITGAL, ACBD7, UBQLN2, PRDX4, PPA2, GXYLT1, PPP2R3A, MASTL, LRRC61, PTRHD1, DMBX1, LYPD4, TAB1, VWC2, TECR, CYTH4, RNASE11, RNASE1, HSF4, PIGL, CCT6A, CGAS, PDE8A,
ALPI, RASL12, VWA5B2, TAC1, IL33, RTKN2, NDC80, EPHA8, AGO3, TFCP2L1, PTGER2, OR10Q1, PCID2, CSTF2, EDNRA, ABCB4, DNAJC27, RAB33B, WBP2NL, PHTF1, PPP1R27, EBAG9, SLC5A12, TCFL5, DGCR2,
SLC12A5, DOP1B, SEMA3F, MAB21L1, ACTN2, PLA2G12A, SPRR3, ZBTB7A, THOC7, DHX36, HS6ST2, PCM1, GRPEL2, MICB, NOVA1, CDK15, GABPB1, BATF, WEE1, INPP5E, DOC2A, TRIM66, ZIC4, CDC7, COL16A1,
LY6G6D, NUP35, TTN, DISP1, HGF, IL23A, HEPACAM2, MYLK4, IBSP, GTPBP8, SLC25A29, RUMY1, MED12L, EMC8, C11orf86, PSD4, DUSP22, C4orf46, ZNF558, VSIG10L, MAGEB5, CCL28, CLSTN3, JADE3, SPINK1,
RND1, EPHA10, JAG1, OPALIN, NUP214, RGS17, PHYKPL, CCR10, PLXNA1, MID1, CASP9, AXIN1, TMEM39A, GALNTL5, PRIM1, PDCD2L, DOP1A, EME1, EPHA2, VAMP5, NCDN, CLEC6A, PPARA, DAND5, USP40,
BMS1, RIPOR3, TRPV6, DPP4, MBNL1, GABRR1, COL15A1, ARRB2, ADH4, SLCO4C1, TRMT13, TXNDC8, CCP110, ERMARD, ZCCHC17, TMEM71, SHROOM2, DSCAM, ALG10, UCHL3, TMEM177, KRT81, RAD51C, CPEB2, ANKRD61,
SACK1D, CR2, SPAG5, POU4F1, AHCTF1, FAM227B

Low expression (187):
GP9 UFSP1 STK4 RCC1L CD28 NSMCE1 SLC25A31 STARD8 DERA SULT1C2 PWP1 ADI1 RAB3B AMACR TOR1A FABP6 DMBT1 TRPC6 SLC9B1 RNF224 CRTC2 RPA3 ABHD2 CAV2 RBP4
COQ8B RBM4B CUZD1 DNAL1 MORN3 NUF2 TNFSF8 DIO3 PTS TSPAN31 SI EFL1 SEC31B ARPC2 RETREG1 CD207 MRPL57 CARM1 LCLAT1 CIMAP1C HSF2 DNAJA4 PPFIA2 NTSR1 ZNF672
ANXA7 FNDC3B TMEM185B NDST1 LRRC58 SLC3A2 CLCA1 SPACA1 SCML4 TMEM9B SLC41A3 PNPLA1 ACTN4 LARP1 APOF NEK5 ADAMTS8 DNASE2 UCP2 MOB1B BAZ1A IL18 RPL7L1 CHLSN BCL7C
KCNMB4 SOCS6 CAMK1G KRCC1 ZNF148 PAFAH2 BCDIN3D CYP2C18 RIN2 RNF167 NT5DC2 GLG1 MAML3 SMAD3 GGT1 YIPF7 ACY3 SETDB2 RBP3 CNTD1 PRSS23 TTLL6 SLC6A19 IGFBP1 VWA5B1
HEATR6 VCL TNFRSF11B CLDN6 WDPCP B3GALNT1 TNNT2 EPX MATN1 TOMM6 SERPINA10 LYRM9 NUBPL TMEM114 UGT2A3 ARHGEF5 CHIA ACADM IL16 PHF21B LVRN SDC4 SDCBP2 DHX40 APLF
CCND2 OAS2 ZNF362 STEAP3 ZNF800 RAB22A ZNF474 ANGPT2 ACCS LANCL2 EGFL6 CFD NMU RC3H1 RIMS4 THNSL2 GJA8 KRT24 GPN2 VRK2 MCRS1 TMEM88 ACSL4 FBP2 FAM171A2
CHD1 GABRA6 FGD2 METTL22 PRRC1 PGBDF FKTN NR2C2AP DPYD CTXN2 FGFBP3 MYO5B TADA2A TRIB1 YAP1 FAM110D CHIT1 NUCB2 TM6SF1 CSRNP2 NPY2R RAD51AP1 ABRA HOMER2 SLC39A2
ADAMTS7 NME8 GDF9 PROZ ABHD17C SLC68A1 SLC51B CSTF2T C19orf25 C8orf74 ISY1-RAB43 SSC4D
